# Cancer Cell Growth

Organism: Homo sapiens
Source: Enrichr library DisGeNET
Set type: genes associated with a disease
Resource: https://www.disgenet.org

Genes (9):
- LY6E (lymphocyte antigen 6 family member E)
- PTEN (phosphatase and tensin homolog)
- CDKN1B (cyclin dependent kinase inhibitor 1B)
- GGCT (gamma-glutamylcyclotransferase)
- MIR30B (microRNA 30b)
- RANBP2 (RAN binding protein 2)
- EGFR (epidermal growth factor receptor)
- UBE2C (ubiquitin conjugating enzyme E2 C)
- GLI1 (GLI family zinc finger 1)
